Compound: PD082819
Species: Homo sapiens
Database: Probes & Drugs

Targets (11):
- PRKCA (protein kinase C alpha): biochemical pActivity 5.43
- PRKCB (protein kinase C beta): biochemical pActivity 5.43
- PRKCD (protein kinase C delta): biochemical pActivity 5.43
- PRKCE (protein kinase C epsilon): biochemical pActivity 5.43
- PRKCG (protein kinase C gamma): biochemical pActivity 5.43
- PRKCH (protein kinase C eta): biochemical pActivity 5.43
- PRKCI (protein kinase C iota): biochemical pActivity 5.43
- PRKCQ (protein kinase C theta): biochemical pActivity 5.43
- PRKCZ (protein kinase C zeta): biochemical pActivity 5.43
- PRKD1 (protein kinase D1): biochemical pActivity 5.43
- PRKD3 (protein kinase D3): biochemical pActivity 5.43
